# negative regulation of immune response to tumor cell

Organism: Rattus norvegicus
Source: Gene Ontology annotations
Aspect: biological process
Evidence codes: ISO sequence orthology

Any process that stops, prevents, or reduces the frequency, rate, or extent of an immune response to tumor cell.

Genes annotated directly (1):
- Havcr2 (hepatitis A virus cellular receptor 2): involved in, ISO

Further genes annotated to more specific terms (14):
- 4930438A08Rikl (RIKEN cDNA 4930438A08 gene like)
- Ahr (aryl hydrocarbon receptor)
- Cd274 (CD274 molecule)
- Ceacam1 (CEA cell adhesion molecule 1)
- Il4i1 (interleukin 4 induced 1)
- Klre1 (killer cell lectin like receptor E1)
- Lag3 (lymphocyte activating 3)
- Lao1 (L-amino acid oxidase 1)
- Mapk3 (mitogen activated protein kinase 3)
- Muc4 (mucin 4, cell surface associated)
- Pdcd1 (programmed cell death 1)
- Tgfb1 (transforming growth factor, beta 1)
- Ufl1 (Ufm1-specific ligase 1)
- Usp5 (ubiquitin specific peptidase 5)

Identifier: GO:0002838
Synonyms: down regulation of immune response to tumor cell; down-regulation of immune response to tumor cell; downregulation of immune response to tumor cell; negative regulation of immune response to tumour cell
Parent terms: is a negative regulation of response to tumor cell; is a regulation of immune response to tumor cell; is a negative regulation of immune response
Regulates: negatively regulates immune response to tumor cell
Child terms with annotated genes: negative regulation of T cell mediated immune response to tumor cell (11); negative regulation of natural killer cell mediated immune response to tumor cell (4)
